Organism: Homo sapiens
Source: Gene Ontology annotations
Aspect: biological process
Evidence codes: TAS traceable author statement

Genes annotated directly (1):
- CDA (cytidine deaminase): involved in, TAS PMID:7923172

GO term: cytosine metabolic process
The chemical reactions and pathways involving cytosine, 4-amino-2-hydroxypyrimidine, a pyrimidine derivative that is one of the five main bases found in nucleic acids; it occurs widely in cytidine derivatives.
Identifier: GO:0019858
Synonyms: cytosine metabolism
Parent terms: is a pyrimidine nucleobase metabolic process
